Organism: Homo sapiens
Source: Enrichr library Rummagene signatures
Set type: gene sets mined from supplementary tables of open-access papers
Resource: https://rummagene.com/

Labelled down (370):
VAT1L, STPG2, CSTF2, TOMM6, SLC41A3, GAPDHS, CADPS, SEPTIN12, KBTBD11, INSIG2, FLT1, CTSA, GOT1, DNAJC2, STON1-GTF2A1L, SLC1A3, PRKD3, GCNT1, NPHS2, SLC16A3, APLN, ZMYM3, NEMP1, TRIM16L, NDUFC2-KCTD14,
FXYD3, CES5A, NUMB, PNPLA8, RASA1, CDK11A, KLHDC10, PLEKHO1, CHORDC1, ANO6, TBCK, ZNF557, PRSS21, SLC6A20, CSNK1G3, SPDYA, ZFP90, DNAH9, KITLG, PCDHGC4, DHRS4L2, RBPMS2, GCOM1, NDUFC2, MKNK1,
CTAGE4, GRIN2C, UBE4B, RBBP9, UCKL1, CEP170, CLDND1, RBM28, SLC25A25, FEM1A, VSIG2, SLC17A8, MRPL45, MIER1, UGT1A6, JTB, MOB4, KRT222, CACNG6, RTN4, PDE4C, ETFDH, PPP3CA, PON2, TMEM72,
PRM1, ZNF582, ISCU, MAPKAP1, DOK5, CEP104, RGS2, BHLHA9, LGALSL, SERP1, FEZ1, GSK3B, IGFBP1, FAM25G, NQO1, REPIN1, EHBP1L1, SH2D7, H2BW1, RPRD2, CD300LG, MS4A2, HSPA4L, WDR43, NRG1,
HJV, GYPA, SERF1A, RAB37, CYP3A43, PCDH1, ITGA6, GGT7, GFRA1, CLIP1, HTATSF1, PANK3, CGREF1, SMCHD1, PNN, SACK1G, PRR23A, ERP29, OR2W3, IFRD1, FIG4, AFM, AKAP10, ITPRID2, HTR4,
CHST14, METTL17, GSTM1, VIL1, KCNK7, LGALS3, IL6ST, STON1, DMRT3, PLA2G4A, NSF, PHLDB2, CALU, KCNMB2, WDR54, SATB1, AFTPH, TIMP4, CSNK1A1, MTMR10, INTS6, ARHGDIB, LANCL1, HDAC9, CRYBG3,
TTYH2, TRIM16, DNAAF1, GYPB, MAPK6, CDV3, ARID3B, TRAF3IP3, LRRC43, ECD, C4BPA, CCS, SOCS1, LRP8, GFM1, DOK3, ITGB1, ATP1B3, NRN1, ZNF558, CSRP3, CYP3A5, PTPA, STAM, ANXA8L1,
FGF2, SLAMF1, PHF3, SLC25A17, CDK11B, STAMBPL1, MTMR6, AHR, UBP1, PSME4, PCLO, TMEM38A, GYPE, IDH3B, GPR137B, ATF2, SPINK1, TPO, PAPOLB, CTAGE8, NEK7, CHN2, MX1, LCMT1, CHST1,
RABGGTA, HNF4A, MX2, EXOC7, CTAGE6, LRRFIP2, ACAT2, YTHDF2, FAM25C, SPRY2, CALD1, TYMP, CPT1A, TNPO2, GBF1, CCT3, SELENOP, PARD3B, TRPV1, IL33R, RCC2, P2RY2, ELOVL6, WDCP, ABCC9,
FICD, AEBP2, GCLC, FAM25A, DPYSL3, ZMAT2, LGALS8, KIF26B, MAMLD1, KRT72, ANXA8, SEMA3A, RNF115, DOP1B, RHBDL2, CTAGE9, TM9SF2, NBEA, RFESD, LIG3, NRM, RSRC2, ODR4, HRH4, WDR37,
MIEF1, AMT, EP400, GPR171, HOXD9, CUX1, LRRFIP1, SMIM11, ANKRD6, RAB3D, MMAA, TMEM87B, PRR23B, ERO1A, FAF2, PTCD3, LTO1, HAS2, FOLR1, SLC25A12, SLC27A1, UBL3, ANGPTL4, NANOS3, ARSJ,
PYROXD2, KLK1, SYNE4, PLEKHA3, MTSS1, DDRGK1, MED10, NSUN2, EIF5, GPM6A, USP53, RAB29, GSTM5, SERF1B, SQLE, LAT2, NR4A3, GYS1, ESR2, SLC8A1, PRKG2, LGR5, KIRREL3, KLRG2, TPM1,
SPINK5, CLDN12, TIPARP, TPD52, TRA2A, BMP2, RFX3, BAMBI, FOXF2, RAB13, CANX, NAA30, ABHD3, POLR2M, NFATC1, SLC13A1, TTC21A, TMEM268, SPRYD7, NR6A1, AGFG1, CDH4, TAF9B, DHRS4, CNEP1R1,
KDM5A, TMEM179, CPLX2, ZRANB3, SERPINA1, MME, PRR23C, DHRS4L1, CRISP2, FAM135B, RIMS2, WDR3, PROM2, BRI3, TSC22D1, AGPAT5, WDR1, NETO1, EPHA10, PSMD9, PRDM15, SH3BGR, GNG2, YWHAZ, TOM1,
BAG5, SERPINB6, CIART, PBK, ARRB2, DEK, CYRIA, MYZAP, ACTR3B, RAB31, CHGB, MIA2, CHEK1, VCAN, SMAD5, LONRF3, CTAGE1, HNRNPH3, PDE6B, CTAGE15

Gene list: PMC4114100-1750-9378-9-23-S2.xls-mimic Vs Control down-Unnamed 15
Study: PMC4114100
